Phenotype: drug response variant
Species: Caenorhabditis elegans
Database: WormBase phenotype annotations
Description: Any variation in the characteristic response(s) to drug(s) as defined by control animals.
Identifier: WBPhenotype:0000631
Parent terms: is a chemical response variant
Child terms with annotated genes: drug hypersensitive (371); drug resistant (504); tunicamycin response variant (26); drug adaptation variant (20); calcium channel modulator response variant (1); anesthetic response variant (31); DMPP response variant (16); levamisole response variant (133); egg laying response to drug variant (89); serotonin response variant (78); acetylcholinesterase inhibitor response variant (333); adrenergic receptor antagonist response variant (23); nicotine response variant (84); inhibitor of serotonin uptake variant (67); anticonvulsant response variant (2); ligand gated channel activity variant (5); drug withdrawal response variant (5); benomyl response variant (1); ivermectin response variant (39); drug induced life span variant (11); drug induced locomotion variant (1); hydroxyurea response variant (12); muscimol response variant (3); abamectin repsonse variant (1); pore forming toxin response variant (139); drug susceptible (4)
Further genes annotated only to more specific terms: 822

Genes whose perturbation gives this phenotype (51):
- 21ur-5298 (ncRNA): (allele) WBPaper00039822
- aak-2 (5'-AMP-activated protein kinase catalytic subunit alpha-2): (allele) WBPaper00035656
- ced-10 (Ras-related protein ced-10): (allele) WBPaper00035198
- daf-16 (Forkhead box protein O): (allele) WBPaper00038093
- daf-2 (Insulin-like receptor subunit beta;Protein kinase domain-containing protein;receptor protein-tyrosine kinase): (allele) WBPaper00036280
- egl-10 (Regulator of G-protein signaling egl-10): (allele) WBPaper00035198
- egl-11: (allele) WB:WBVar00089613
- egl-12: (allele) WB:WBVar00089622
- egl-14: (allele) WB:WBVar00089597
- egl-18 (Putative transcription factor egl-18): (allele) WB:WBVar00089292
- egl-20 (Protein Wnt): (allele) WB:WBVar00089611
- egl-21 (Carboxypeptidase E): (allele) WB:WBVar00089624
- egl-27 (Egg-laying defective protein 27;GATA-type domain-containing protein): (allele) WB:WBVar00089296
- egl-28: (allele) WB:WBVar00089601
- egl-30 (Guanine nucleotide-binding protein subunit alpha): (allele) WBPaper00031866; (allele) WB:WBVar00089674
- egl-32: (allele) WB:WBVar00089289
- egl-34: (allele) WB:WBVar00089297
- egl-37: (allele) WB:WBVar00089716
- egl-4 (cGMP-dependent protein kinase;cGMP-dependent protein kinase egl-4): (allele) WB:WBVar00089525
- egl-6 (G-protein coupled receptors family 1 profile domain-containing protein): (allele) WB:WBVar00089616
- egl-8 (1-phosphatidylinositol 4,5-bisphosphate phosphodiesterase;1-phosphatidylinositol 4,5-bisphosphate phosphodiesterase beta egl-8;Phosphoinositide phospholipase C): (allele) WBPaper00031866; (allele) WBPaper00035198
- egl-9 (Hypoxia-inducible factor prolyl hydroxylase): (allele) WB:WBVar00089612
- F55A8.7: (allele) WB:WBVar00089292
- F58E10.8: (allele) WBPaper00040694
- ftn-2 (Ferritin): (RNAi) WBPaper00028919
- hlh-17 (Helix-loop-helix protein 17): (allele) WBPaper00039822
- hsp-16.2 (Heat shock protein hsp-16.2;SHSP domain-containing protein): (RNAi) WBPaper00049072
- hsp-4 (Endoplasmic reticulum chaperone BiP homolog;Heat shock 70 kDa protein D): (RNAi) WBPaper00049072
- ina-1 (Integrin alpha ina-1): (allele) WBPaper00035198
- lin-5 (Spindle apparatus protein lin-5): (allele) WBPaper00039775
- lis-1 (Lissencephaly-1 homolog): (allele) WBPaper00035198
- mig-15 (Serine/threonine-protein kinase mig-15): (allele) WBPaper00035198
- mig-2 (Ras-related C3 botulinum toxin substrate 1;Signal recognition particle protein): (allele) WBPaper00035198
- mod-5 (Transporter): (allele) WBPaper00036766
- mus-81 (Crossover junction endonuclease MUS81): (allele) WB:WBVar00250898
- nhr-142 (Nuclear Hormone Receptor family): (allele) WBPaper00050371
- R13H8.3 (ncRNA): (allele) WBPaper00038093
- R13H8.4 (ncRNA): (allele) WBPaper00038093
- R13H8.5 (ncRNA): (allele) WBPaper00038093
- R13H8.6: (allele) WBPaper00038093
- rab-3 (Ras-related protein Rab-3): (allele) WBPaper00035198
- ric-7 (CRAL-TRIO domain-containing protein;DUF1336 domain-containing protein;uncharacterized protein): (allele) WBPaper00040694
- sek-1 (Dual specificity mitogen-activated protein kinase kinase sek-1): (allele) WBPaper00032209
- sir-2.1 (NAD-dependent protein deacetylase sir-2.1): (allele) WBPaper00038093
- skn-1 (BZIP domain-containing protein;Protein skinhead-1): (allele) WBPaper00037063
- unc-25 (Glutamate decarboxylase;Glutamate decarboxylase 1): (allele) WBPaper00035198
- unc-26 (Synaptojanin): (allele) WBPaper00035198
- unc-43 (Calcium/calmodulin-dependent protein kinase II association-domain domain-containing protein;Calcium/calmodulin-dependent protein kinase type II): (allele) WBPaper00055158
- unc-49 (Gamma-aminobutyric acid receptor subunit beta;Neur_chan_memb domain-containing protein;Neurotransmitter-gated ion-channel ligand-binding domain-containing protein;Neurotransmitter-gated ion-channel transmembrane domain-containing protein;uncharacterized protein): (allele) WBPaper00055158; (allele) WBPaper00066861
- unc-68 (Ryanodine receptor): (allele) WB:WBVar00088236
- unc-73 (CRAL-TRIO domain-containing protein;DH domain-containing protein;Rho guanine nucleotide exchange factor 26;Triple functional domain protein): (allele) WBPaper00035198
